OLLshL
Caenorhabditis elegans, WormBase anatomy annotations

Lateral outer labial sheath

Identifier: WBbt:0004443
Parent terms: is a OL sheath cell; part of anterior ganglion (post); part of OL lateral left sensillum

Genes expressed here (4):
- inx-13 (Innexin): WBPaper00034741 | enriched, WBPaper00061340
- itx-1 (InTestinal NeureXin-like): WBPaper00037763
- ptr-10 (SSD domain-containing protein): WBPaper00031917 | enriched, WBPaper00061340; WBPaper00065841
- pdfr-1 (Calcitonin receptor-like protein 1): WBPaper00041718

Genes expressed here: enriched, WBPaper00061340 (251):
acl-11, aff-1, aqp-2, atgp-2, axl-1, BE10.4, best-13, bug-1, C01C10.2, C01F1.5, C02F12.8, C03G6.17, C04A11.1, C06E4.2, C07A9.12, C09B8.8, C09F12.2, C09F5.1, C11H1.7, C17G1.5, C23H3.2, C25E10.5, C26B9.6, C30F12.5, C38C3.6,
C43D7.4, C45E5.1, C49C3.15, C49C8.8, C54F6.12, C54G4.7, ceh-31, cepr-104.2, clc-2, clc-5, clc-8, clp-10, clp-7, col-9, col-98, cyld-1, cyp-29A2, cyp-33A1, D2030.12, dap-1, ddo-3, dhs-3, dhsl-4, dis-3, dma-1,
egl-38, exc-1, exc-12, exc-7, F08G12.11, F09C6.11, F10E9.12, F11E6.8, F13E9.11, F13H10.6, F14D7.2, F16F9.4, F20G2.3, F22B7.1, F26D11.1, F26F12.3, F32A5.4, F33G12.6, F35H8.2, F44D12.6, F47H4.2, F52C9.5, F53B3.3, F53E4.2, F54C8.6,
F54D12.2, F55D12.1, F58E6.11, F59B2.14, faah-4, fbxb-2, fbxb-24, fbxb-36, fbxo-11.2, fem-3, flcn-1, fln-2, flp-15, fmo-2, fmo-4, fox-1, frl-1, gcy-22, gegf-1, gly-3, gmap-2, gmeb-3, gpx-5, grl-1, gst-10,
gst-21, gst-28, gst-35, gst-5, H05C05.4, hgap-2, hhat-2, his-48, hot-6, hrg-1, hsp-43, hum-2, ifa-1, ifa-4, ifb-1, inx-12, inx-5, K02E10.6, K02G10.5, K09H11.9, K11G9.5, kcc-3, kri-1, kup-1, lact-2,
lfi-1, lgc-33, lgl-1, lron-14, M03F8.5, M05B5.3, mab-31, madf-1, magi-1, magu-2, marc-4, mca-2, mex-3, mfb-1, mnr-1, moc-6, mom-1, mup-4, nex-3, nhr-126, nhr-183, nhr-221, nhr-23, nhr-49, nhr-55,
nhr-56, nhr-58, nhr-61, nhr-91, nlp-16, nlp-57, npr-36, obr-2, pac-1, par-3, perm-5, phaf-1, pqn-83, pros-1, ptr-22, R01H10.4, R03A10.5, R05G6.10, R09A8.5, R11G1.2, rdy-2, scly-1, sdz-33, sdz-6, sel-7,
slt-1, snf-3, spig-1, spp-19, sra-32, srd-54, srg-23, srj-38, srlf-1, srlf-31, srx-18, srx-74, srx-76, str-169, suox-1, swt-2, syx-2, T01C8.2, T02B11.6, T03D8.6, T04C12.11, T04C12.8, T05A7.7, T07F12.1, T10B5.10,
T19C3.4, T19D12.6, T23B3.2, T23F2.3, T25B9.12, T27E9.6, trpa-2, tth-1, ttr-15, ttr-18, ttr-26, ttr-31, ttr-43, ttr-51, twk-16, txt-17, ugt-55, uig-1, vet-2, W03G11.4, W07G4.8, wrk-1, Y110A2AL.4, Y12A6A.1, Y20F4.4,
Y22D7AL.6, Y34B4A.4, Y38A10A.11, Y40B10A.9, Y54G2A.11, Y54G2A.26, Y57E12AR.1, Y69H2.3, Y71F9AL.10, ZC412.10, ZC412.5, ZC449.4, ZC449.5, ZC84.7, zfh-2, zig-8, ZK1128.7, ZK131.11, ZK470.14, ZK546.2, ZK563.2, ZK688.7, ZK856.7, ZK896.5, zmp-5,
ztf-1

Genes expressed here: enriched, WBPaper00061340; WBPaper00065841 (45):
atf-8 bed-3 blmp-1 C01B10.11 C08G9.2 C11H1.9 C26B9.3 cdh-3 che-14 col-177 cutl-21 cutl-24 cutl-28 dbd-14 dyf-4 F46G11.2 F57G12.2 F59F5.7 hhat-1 hil-7 K12G11.6 let-4 let-653 lgc-27 lipl-6
lpr-1 lpr-3 lpr-4 lpr-6 ltd-1 M03E7.2 mam-8 nas-13 oac-46 phlp-2 pqn-35 ptr-15 pugs-4 R08A2.5 sru-27 T13C2.2 W06A11.1 W09G12.10 Y32G9B.1 Y38H6A.5

Genes expressed here: enriched, WBPaper00065841 (154):
aagr-4, abch-1, abcx-1, abu-12, abu-13, acn-1, acs-3, agmo-1, atf-2, B0393.5, B0403.5, bus-10, bus-24, C05D9.4, C06E7.4, C06G1.1, C07E3.10, C11H1.5, C15F1.2, C16B8.2, C18D11.1, C30G12.4, C34C12.6, C35A11.2, C36B7.5,
C49H3.16, C52G5.2, ceh-30, ceh-43, col-105, col-109, col-111, col-113, col-14, col-154, col-173, col-174, col-186, col-33, col-34, col-48, col-61, col-68, col-69, col-89, col-97, cpg-22, cpg-23, cpn-2, cuti-1,
cutl-17, cutl-20, cutl-29, cutl-4, cutl-8, cutl-9, daf-6, dbd-15, dbd-5, dbd-7, dbd-8, dbd-9, dex-1, dhs-16, dhs-5, dpy-13, dpy-31, eat-20, elf-1, F01D5.6, F10D11.6, F18E9.4, F32D8.7, F33A8.7, F33D4.6,
F36H1.11, F39D8.3, F44E2.4, F56B3.2, F56D3.1, F57F5.3, F58E6.13, fshr-1, grd-12, grd-16, grh-1, grl-12, grl-18, H03E18.1, H10E21.4, hpo-36, igcm-1, jud-4, K02G10.15, K03H9.3, lgc-21, lin-26, lin-42, lips-3, lips-7,
lips-9, lon-8, lpr-5, M03F4.6, mab-7, mam-5, mboa-1, mlt-8, mlt-9, mltn-13, mua-3, nas-7, nhr-25, noah-2, nsy-4, paqr-3, ptr-1, ptr-16, ptr-17, ptr-18, ptr-2, ptr-4, qua-1, R02E4.3, R03H10.2,
R05G9R.1, R07E5.4, R102.11, ram-5, rig-4, sem-2, spi-1, spp-13, sqt-3, suro-1, T06D8.10, T16G1.2, T17H7.7, T19A5.3, T19B10.2, txdc-12.1, W02F12.8, wrt-6, Y105E8A.13, Y18H1A.9, Y45F10D.14, Y46G5A.29, Y48G8AL.12, Y48G8AL.16, Y53F4B.27,
Y54F10AM.6, Y71G12B.25, ZK154.1, ZK84.1
